monoatomic anion transmembrane transport
Bos taurus, Gene Ontology annotations

The process in which a monoatomic anion is transported across a membrane. Monatomic anions (also called simple anions) are negatively charged ions consisting of exactly one atom.

Identifier: GO:0098656
Synonyms: anion transmembrane transport
Parent terms: is a monoatomic anion transport; is a monoatomic ion transmembrane transport
Child terms with annotated genes: chloride transmembrane transport (83); iodide transmembrane transport (2)
Aspect: biological process
Evidence codes: IBA biological aspect of ancestor; IEA electronic annotation; ISS sequence or structural similarity

Genes annotated directly (3):
- LRRC8B (leucine rich repeat containing 8 VRAC subunit B): involved in, IBA
- LRRC8C (leucine rich repeat containing 8 VRAC subunit C): involved in, ISS; IBA; IEA
- LRRC8E (leucine rich repeat containing 8 VRAC subunit E): involved in, IBA

Genes annotated directly: involved in, IEA (19):
A0A3Q1MAH7, CLCN2, GPHR, LRRC8A, MCOLN1, SLC17A3, SLC19A1, SLC39A14, SLC4A10, SLC4A2, SLC4A3, SLC4A4, SLC4A5, SLC4A7, SLC4A9, TMEM87A, VDAC1, VDAC2, VDAC3

Further genes annotated to more specific terms (81):
- ANO1 (anoctamin 1)
- SLC26A11 (solute carrier family 26 member 11)
- CFTR (CF transmembrane conductance regulator)
- GABRR3 (gamma-aminobutyric acid type A receptor rho3 subunit)
- GABRA6 (gamma-aminobutyric acid type A receptor subunit alpha6)
- GABRQ (gamma-aminobutyric acid type A receptor subunit theta)
- CLCN5 (chloride voltage-gated channel 5)
- SLC26A2 (solute carrier family 26 member 2)
- SLC12A9 (solute carrier family 12 member 9)
- GLRB (glycine receptor beta)
- SLC1A3 (solute carrier family 1 member 3)
- SLC5A6 (solute carrier family 5 member 6)
- CLIC5 (chloride intracellular channel 5)
- SLC26A4 (solute carrier family 26 member 4)
- SLC12A4 (solute carrier family 12 member 4)
- GABRB3 (gamma-aminobutyric acid type A receptor subunit beta3)
- CLCA2 (chloride channel accessory 2)
- SLC26A10 (solute carrier family 26 member 10)
- CLCC1 (chloride channel CLIC like 1)
- SLC12A7 (solute carrier family 12 member 7)
- GABRR2 (gamma-aminobutyric acid type A receptor subunit rho2)
- KCNK1 (potassium two pore domain channel subfamily K member 1)
- CLCN3 (chloride voltage-gated channel 3)
- CLCNK (chloride voltage-gated channel K)
- GLRA1 (glycine receptor alpha 1)
- CLCN7 (chloride voltage-gated channel 7)
- BEST1 (bestrophin 1)
- GABRA1 (gamma-aminobutyric acid type A receptor subunit alpha1)
- TTYH1 (tweety family member 1)
- LOC784768 (calcium-activated chloride channel)
- TMC4 (transmembrane channel like 4)
- SLC4A8 (solute carrier family 4 member 8)
- BEST4 (bestrophin 4)
- SLC12A2 (solute carrier family 12 member 2)
- SLC17A6 (solute carrier family 17 member 6)
- ANO10 (anoctamin 10)
- SLC17A7 (solute carrier family 17 member 7)
- UCP2 (uncoupling protein 2)
- TTYH3 (tweety family member 3)
- SLC4A1 (solute carrier family 4 member 1)
- BEST2 (bestrophin 2)
- CLCN1 (chloride voltage-gated channel 1)
- SLC25A14 (solute carrier family 25 member 14)
- SLC12A1 (solute carrier family 12 member 1)
- CLCA3 (chloride channel regulator 3)
- GABRA2 (gamma-aminobutyric acid type A receptor subunit alpha2)
- BEST3 (bestrophin 3)
- CLCA1 (chloride channel accessory 1)
- PACC1 (proton activated chloride channel 1)
- SLC12A5 (solute carrier family 12 member 5)
- CLIC4 (chloride intracellular channel 4)
- CLIC2 (chloride intracellular channel 2)
- GABRB1 (gamma-aminobutyric acid type A receptor subunit beta1)
- GLRA4 (glycine receptor alpha 4)
- GABRA4 (gamma-aminobutyric acid type A receptor subunit alpha4)
- SLC6A1 (solute carrier family 6 member 1)
- CLCA4 (chloride channel accessory 4)
- CLCN4 (chloride voltage-gated channel 4)
- ANO2 (anoctamin 2)
- GABRB2 (gamma-aminobutyric acid type A receptor subunit beta2)
- GABRG1 (gamma-aminobutyric acid type A receptor subunit gamma1)
- GABRG2 (gamma-aminobutyric acid type A receptor subunit gamma2)
- TTYH2 (tweety family member 2)
- ANO5 (anoctamin 5)
- SLC6A2 (solute carrier family 6 member 2)
- SLC12A6 (solute carrier family 12 member 6)
- SLC1A1 (solute carrier family 1 member 1)
- ANO8 (anoctamin 8)
- SLC12A3 (solute carrier family 12 member 3)
- SLC12A8 (solute carrier family 12 member 8)
- SLC26A3 (solute carrier family 26 member 3)
- GABRA3 (gamma-aminobutyric acid type A receptor subunit alpha3)
- GABRA5 (gamma-aminobutyric acid type A receptor subunit alpha5)
- SLC5A5 (solute carrier family 5 member 5)
- SLC26A8 (solute carrier family 26 member 8)
- CLCN6 (chloride voltage-gated channel 6)
- SLC26A5 (solute carrier family 26 member 5)
- CLIC1 (chloride intracellular channel 1)
- GABRP (gamma-aminobutyric acid type A receptor subunit pi)
- GLRA3 (glycine receptor alpha 3)
- SLC26A7 (solute carrier family 26 member 7)
